Organism: Caenorhabditis elegans
Source: WormBase anatomy annotations

Genes expressed here (7):
- egl-18 (Putative transcription factor egl-18): WBPaper00004833
- elt-6 (Transcription factor elt-6): WBPaper00004833
- hcp-3 (Histone H3-like centromeric protein hcp-3): uncertain, WBPaper00005281
- hlh-14 (Helix-loop-helix protein 14): partial, WBPaper00039776
- nhr-2 (Nuclear hormone receptor family member nhr-2): WBPaper00040986 | uncertain, WBPaper00002779
- pes-1 (Forkhead box protein pes-1): WBPaper00040986; WBPaper00001926
- ten-1 (EGF-like domain-containing protein;Teneurin-1;Tox-GHH domain-containing protein): WBPaper00025239

Genes expressed here: WBPaper00040986 (13):
aptf-4 his-72 hlh-26 tbx-11 sea-1 ref-1 lsy-27 hmg-11 B0310.2 sdz-28 F38C2.7 hsp-3 skr-8

Structure: ABpraaa
embryonic cell
Identifier: WBbt:0006228
Parent terms: is a embryonic cell
